MP_ABNORMAL_MINIATURE_EXCITATORY_POSTSYNAPTIC_CURRENTS
Mus musculus, MSigDB 2026.2.Mm, Mammalian Phenotype Ontology

defect in the size or duration of spontaneous currents detected in postsynaptic cells that occur in the absence of an excitatory impulse

Exact source: MP:0004753

Members (123):
- Scn1a (sodium channel, voltage-gated, type I, alpha)
- Lrfn3 (leucine rich repeat and fibronectin type III domain containing 3)
- Grin2a (glutamate receptor, ionotropic, NMDA2A (epsilon 1))
- Nrn1 (neuritin 1)
- Atad1 (ATPase family, AAA domain containing 1)
- Pip5k1c (phosphatidylinositol-4-phosphate 5-kinase, type 1 gamma)
- Ppp1r9a (protein phosphatase 1, regulatory subunit 9A)
- Cadps (Ca2+-dependent secretion activator)
- Fgf22 (fibroblast growth factor 22)
- Snap91 (synaptosomal-associated protein 91)
- Arhgef9 (CDC42 guanine nucleotide exchange factor 9)
- Atp6v0a1 (ATPase, H+ transporting, lysosomal V0 subunit A1)
- Slc12a5 (solute carrier family 12, member 5)
- Stx1b (syntaxin 1B)
- Gsg1l (GSG1-like)
- Mapt (microtubule-associated protein tau)
- Shank3 (SH3 and multiple ankyrin repeat domains 3)
- Grin1 (glutamate receptor, ionotropic, NMDA1 (zeta 1))
- Clstn3 (calsyntenin 3)
- Arf4 (ARF GTPase 4)
- Scamp5 (secretory carrier membrane protein 5)
- Tmem108 (transmembrane protein 108)
- Lrfn4 (leucine rich repeat and fibronectin type III domain containing 4)
- Men1 (multiple endocrine neoplasia 1)
- Slc29a1 (solute carrier family 29 (nucleoside transporters), member 1)
- Lrfn2 (leucine rich repeat and fibronectin type III domain containing 2)
- Cdh8 (cadherin 8)
- Mecp2 (methyl CpG binding protein 2)
- Cyfip2 (cytoplasmic FMR1 interacting protein 2)
- Otud7a (OTU domain containing 7A)
- Bbs4 (Bardet-Biedl syndrome 4)
- Ehmt1 (euchromatic histone methyltransferase 1)
- Iqsec3 (IQ motif and Sec7 domain 3)
- Cacng2 (calcium channel, voltage-dependent, gamma subunit 2)
- Dlgap2 (DLG associated protein 2)
- Rnf112 (ring finger protein 112)
- Syde1 (synapse defective 1, Rho GTPase, homolog 1 (C. elegans))
- Cplx1 (complexin 1)
- Slc9a9 (solute carrier family 9 (sodium/hydrogen exchanger), member 9)
- Slc17a6 (solute carrier family 17 (sodium-dependent inorganic phosphate cotransporter), member 6)
- Cd44 (CD44 antigen)
- Otof (otoferlin)
- Prrt2 (proline-rich transmembrane protein 2)
- Syngap1 (synaptic Ras GTPase activating protein 1 homolog (rat))
- Nlgn3 (neuroligin 3)
- Cdh2 (cadherin 2)
- Prrt1 (proline-rich transmembrane protein 1)
- Cacna1a (calcium channel, voltage-dependent, P/Q type, alpha 1A subunit)
- Tmem59 (transmembrane protein 59)
- Arc (activity regulated cytoskeletal-associated protein)
- Fmr1 (fragile X messenger ribonucleoprotein 1)
- Lgi1 (leucine-rich repeat LGI family, member 1)
- Cacng8 (calcium channel, voltage-dependent, gamma subunit 8)
- Adcy2 (adenylate cyclase 2)
- Btbd9 (BTB domain containing 9)
- Epha4 (Eph receptor A4)
- Sh3rf2 (SH3 domain containing ring finger 2)
- Kalrn (kalirin, RhoGEF kinase)
- Snca (synuclein, alpha)
- Syt1 (synaptotagmin I)
- Chrdl1 (chordin-like 1)
- Trip12 (thyroid hormone receptor interactor 12)
- Zdhhc7 (zinc finger, DHHC domain containing 7)
- Slc17a7 (solute carrier family 17 (sodium-dependent inorganic phosphate cotransporter), member 7)
- Pacsin1 (protein kinase C and casein kinase substrate in neurons 1)
- Tnik (TRAF2 and NCK interacting kinase)
- Eif4ebp2 (eukaryotic translation initiation factor 4E binding protein 2)
- Ryr2 (ryanodine receptor 2, cardiac)
- Dact1 (dishevelled-binding antagonist of beta-catenin 1)
- Iqsec2 (IQ motif and Sec7 domain 2)
- Atp9a (ATPase, class II, type 9A)
- Dlgap4 (DLG associated protein 4)
- Grin2c (glutamate receptor, ionotropic, NMDA2C (epsilon 3))
- Rps6ka5 (ribosomal protein S6 kinase A5)
- C1qa (complement component 1, q subcomponent, alpha polypeptide)
- Celf4 (CUGBP, Elav-like family member 4)
- Klhl17 (kelch-like 17)
- Cacng4 (calcium channel, voltage-dependent, gamma subunit 4)
- Rnf19a (ring finger protein 19A)
- Nedd4 (neural precursor cell expressed, developmentally down-regulated 4)
- Homer1 (homer scaffolding protein 1)
- Lhx5as1 (LIM homeobox 5, antisense 1)
- Gripap1 (GRIP1 associated protein 1)
- Lrrtm4 (leucine rich repeat transmembrane neuronal 4)
- Mapk8ip2 (mitogen-activated protein kinase 8 interacting protein 2)
- Hgsnat (heparan-alpha-glucosaminide N-acetyltransferase)
- Jade2 (jade family PHD finger 2)
- Pfn2 (profilin 2)
- Chrd (chordin)
- Sorbs2 (sorbin and SH3 domain containing 2)
- Rem2 (rad and gem related GTP binding protein 2)
- Syt2 (synaptotagmin II)
- Nrxn3 (neurexin III)
- Syn2 (synapsin II)
- Dnm1 (dynamin 1)
- Fbxl20 (F-box and leucine-rich repeat protein 20)
- Plppr4 (phospholipid phosphatase related 4)
- Gria3 (glutamate receptor, ionotropic, AMPA3 (alpha 3))
- Nbea (neurobeachin)
- Shisa7 (shisa family member 7)
- Cacna1b (calcium channel, voltage-dependent, N type, alpha 1B subunit)
- Grin2b (glutamate receptor, ionotropic, NMDA2B (epsilon 2))
- Bckdk (branched chain ketoacid dehydrogenase kinase)
- Mvp (major vault protein)
- Madd (MAP-kinase activating death domain)
- Nrxn1 (neurexin I)
- Snap25 (synaptosomal-associated protein 25)
- Cdr1os (cerebellar degeneration related antigen 1, opposite strand)
- Vamp2 (vesicle-associated membrane protein 2)
- Chmp4c (charged multivesicular body protein 4C)
- Tspan7 (tetraspanin 7)
- Scn11a (sodium channel, voltage-gated, type XI, alpha)
- Nptn (neuroplastin)
- Lrrtm3 (leucine rich repeat transmembrane neuronal 3)
- Caprin1 (cell cycle associated protein 1)
- Ythdf1 (YTH N6-methyladenosine RNA binding protein 1)
- Ank2 (ankyrin 2, brain)
- Lzts1 (leucine zipper, putative tumor suppressor 1)
- Nppc (natriuretic peptide type C)
- Kctd13 (potassium channel tetramerisation domain containing 13)
- Shank2 (SH3 and multiple ankyrin repeat domains 2)
- Rps23rg1 (ribosomal protein S23, retrogene 1)
- Tbc1d24 (TBC1 domain family, member 24)
